Organism: Homo sapiens
Source: Harmonizome dataset CCLE Cell Line Gene CNV Profiles
Set type: cell line
Association: gene-cell line associations by copy number variation of gene across cell lines
Measurement: copy number variation by microarray

High copy number (519):
HTR3D, AP2M1, EIF4G1, THPO, ECE2, HTR3E, PSMD2, FAM131A, MAGEF1, POLR2H, ABCF3, SNORD66, VPS8, CLCN2, EPHB3, CHRD, EIF2B5, ABCC5, DVL3, VWA5B2, CAMK2N2, MIR1224, ALG3, ABCC5-AS1, HTR3C,
C3orf70, TTC14, CCDC39, DNAJC19, FXR1, PARL, MAP6D1, ATP11B, PPP1R9A, ASAP2, ZMAT3, LINC00578, KCNMB2, TBL1XR1, KLHL24, YEATS2, FLJ46066, SOX2, SOX2-OT, TCIM, EPHA6, MBOAT2, MFN1, GNB4, ZNF639,
KCNMB3, USP13, PEX5L, NDUFB5, ACTL6A, MRPL47, MCCC1, B3GNT5, DCUN1D1, LAMP3, SNHG33, MCF2L2, KLHL6, IDO1, IDO2, LINC01014, UBE2U, MAGEE1, TTC3P1, MAGEE2, RLIM, TRPC5, TRPC5OS, ATRX, FGF16,
MIR5189, ZFPM1, BANP, CYBA, IL17C, MVD, LOC400548, CIBAR2, LOC727710, LINC00311, MIR5093, PBDC1, PABPC1L2B, RPS26P11, NAP1L6P, PABPC1L2A, MAP1LC3B, ZNF469, C16orf95, FBXO31, PPP4R3C, VENTXP1, ABCB7, PIK3CA, KLHDC4,
SLC7A5, JPH3, CA5A, COX4I1, ZDHHC7, SNAI3, SNAI3-AS1, KIAA0513, RNF166, LOC100287036, MIR4722, CTU2, DDX53, MIR1910, CLMB, GINS2, MIR374A, ZCCHC13, MIR374C, MIR421, XIST, MIR374B, MIR545, CBLL2, CDX4,
PIN4, ERCC6L, FLJ44635, NAP1L2, YY2, RTL5, GSE1, MIR384, DCAF8L1, MAGEB6, MAGEB18, RPS4X, CRISPLD2, EMC8, PABPN1L, TRAPPC2L, APRT, CDT1, GALNS, LINC00304, LOC400558, ACSF3, PIEZO1, FOXF1, FENDRR,
FOXL1, MTHFSD, FLJ30679, FOXC2, SCARNA23, PTCHD1, SLC16A2, JPX, MAP2K4P1, PHEX-AS1, SMPX, KLHL34, ZCCHC14, DCAF8L2, MAGEB10, ZDHHC15, NEXMIF, PHKA1, CITED1, KLHL36, COTL1, DNAAF1, HSDL1, CDH15, SLC22A31,
ZNF778, SPATA2L, MBTPS2, LOC146513, LINC00917, SPATA33, CHMP1A, CDK10, CBFA2T3, DPEP1, SNORD68, SPG7, CPNE7, KCNG4, RPL13, TAF1C, ADAD2, ARX, POLA1, PCYT1B, FTX, INGX, PHEX, OGT, GCNA,
CXCR3, NHSL2, CNKSR2, URAHP, GAS8-AS1, PRDM7, DBNDD1, USP10, CNEP1R1, HEATR3, HDAC8, MEAK7, WFDC1, MBTPS1, NECAB2, GDPD2, DLG3, EIF2S3, SUPT20HL1, ZFX-AS1, PDK3, PRDX4, CBLN1, C16orf78, TSIX,
LINC00891, LOC100132741, TAF1, NONO, GJB1, CXorf65, ZMYM3, SNX12, IL2RG, FOXO4, ITGB1BP2, MED12, NLGN3, TEX11, SMS, SLC38A8, LOC100288814, ATP2C2, VPS9D1, VPS9D1-AS1, IRF8, PSG7, KIF4A, EIF3IP1, SUPT20HL2,
ZFX, CXorf58, KLHL15, ACOT9, MIR548AJ2, DRC4, TENT4B, HCCS, FAM9A, SHROOM2, SPIRE2, SFRP1, ZNF276, ADCY7, BRD7, AFG3L1P, PSG2, GINS4, GOLGA7, APOO, GPAT4, CHIC1, SLC7A3, PSG6, ZNF423,
AMELX, FAM9B, CLCN4, GPR143, FANCA, TRRAP, LINC01203, BEND2, CENPBD1P, MIR651, VCX2, MIR486-1, PSG11, NKX6-3, SAT1, SCARNA9L, EIF1AX, RPS6KA3, SCML1, RAI2, GLRA2, GEMIN8, EGFL6, TLR7, MSL3,
ANOS1, VCX3B, MC1R, TCF25, FAM9C, PSG1, DLD, ATXN3L, SYPL1, CDHR3, TUBB3, NAMPT, MIR4767, MAP7D2, BCLAF3, LOC729609, MIR23C, TMSB4X, MOSPD2, FANCB, TCEANC, TLR8-AS1, TLR8, PRPS2, WWC3,
TBL1X, CCDC71L, SLC26A3, LAMB1, LAMB4, CBLL1, EFCAB10, RINT1, ATXN7L1, GS1-600G8.3, HBP1, DEF8, PNPLA8, RS1, CDKL5, SCML2, ARMC10, NAPEPLD, RPL19P12, ZC3H18, PMPCB, SH3KBP1, PSMC2, DNAJC2, SRPK2,
UPRT, ASB11, VEGFD, PIGA, ASB9, OFD1, RAB9A, TRAPPC2, LHFPL3-AS1, KMT2E-AS1, SLC26A4-AS1, SLC26A5, DUS4L, LRRC17, BCAP29, SLC26A4, FBXL13, COG5, GPR22, PIK3CG, PRKAR2B, RELN, LINC02903, THAP5, DNAJB9,
PDHA1, VCX, UPK3B, MIR4768, ZRSR2, CA5B, AP1S2, INE2, CLTRN, BMX, GPM6B, LINC01004, KMT2E, LHFPL3-AS2, MAP3K15, PHKA2-AS1, PHKA2, ADGRG2, PPEF1, DPY19L2P2, PUDP, PNPLA4, NHS, GRPR, ACE2,
ORC5, MID1, ORAI2, MIR4467, MIR5090, POLR2J, ALKBH4, LRWD1, CES1P1, ANK1, STS, LOC100289561, SPDYE6, PRKRIP1, MIR4285, IL1RAPL1, ZMAT4, POLR2J3, PUS7, KAT6A, FAM185A, LOC100630923, SH2B2, CA5BP1, REPS2,
RBBP7, MIR548AX, S100G, ARHGAP6, CUX1, KRT17P5, MYL10, MIR4770, NLGN4X, TXLNG, CTPS2, RASA4, FRMPD4, MOGAT3, MIR4653, AP1S1, NAT16, VGF, SERPINE1, TRIM56, SPDYE2, SPDYE2B, VCX3A, MUC12, FIS1,
PLOD3, CLDN15, ZNHIT1, TRIP6, UFSP1, SRRT, SLC12A9, EPHB4, ACHE, IFT22, PTCHD1-AS, MUC17, SUZ12, POP7, FAM106A, LOC100289650, SH3GL1P1, LOC389906, MIR365B, MIR4725, MIR193A, GNB2, GIGYF1, PILRB, ACTL6B,
TFR2, PCOLCE, MOSPD3, PCOLCE-AS1, SAP25, LRCH4, FBXO24, AGFG2, ARGFXP2, PSG10P, CCDC144BP, SPDYE3, PMS2P1, SYAP1, MIR4724, UTP6, EPO, PSMD11, PILRA, MEPCE, TSC22D4, NYAP1, ZCWPW1, PPP1R35, SPACDR,
RHOT1, GPC2, PVRIG, COPS6, MIR4658, CASTOR3P, LAMTOR4, TRAPPC14, GAL3ST4, CNPY4, MBLAC1, STAG3, TAF6, AP4M1, MCM7, MIR25, MIR106B, MIR93, ARSL

Low copy number (584):
CD244, MIR514A1, PDE9A, ARHGAP26, PRAMEF11, FGF7P6, ADGRG7, PRAMEF1, LOC649330, HNRNPCL1, ANKRD20A4P, PRAMEF2, LUZP2, TAS2R19, ASTN2, PRR20C, PRR20E, PRR20A, PRR20B, PRR20D, MIR99AHG, LINC00309, TMEM132B, LOC440896, MUC20,
PSMD10, RIPPLY1, PRPS1, DNAAF6, RBM41, COX7B, PGAM4, MAGT1, PGK1, TAF9B, CYSLTR1, MIR1298, MIR1912, MIR1911, IL13RA2, MIR764, MIR448, LUZP4, SNORA35, MIR1264, SHF, AKT3, POU5F1P4, TEX13B, VSIG1,
TSC22D3, COL4A5, TBC1D8B, PWWP3B, RADX, FOXD4L6, ZNG1F, TCEAL6, BEX5, NXF4, GPRASP2, CSTF2, NOX1, XKRX, PGM5P2, IMPA2, AGTR2, MIR4329, CT83, SLC6A14, TGIF2LX, CTDSPL, CPXCR1, DEFB4A, ASH1L,
IRS4, COL4A6, CLDN2, ALG13, RNF128, MORC4, RAB40AL, TMSB15A, ARMCX5-GPRASP2, GPRASP1, LINC00630, GPRASP3, ARMCX5, ZMAT1, TAF7L, ARMCX1, GLA, TIMM8A, SRPX2, ARMCX4, RPL36A-HNRNPH2, BTK, RPL36A, HNRNPH2, CENPI,
TMEM35A, TRMT2B, NXT2, KCNE5, TENT5D, ATP7A, MIR1277, PLS3, AMOT, PPFIA2, UBE2DNL, CAPN6, ESX1, ATG4A, SERTM2, TCEAL4, TCEAL3, TCEAL1, NUP62CL, ARMCX2, TCEAL2, TCEAL9, TCEAL7, TCEAL5, BEX3,
BEX2, RAB40A, BEX4, TCEAL8, TNMD, SYTL4, TSPAN6, RTL3, CNTNAP2, NKAPP1, RHOXF1, TMEM255A, NKAP, UPF3B, RNF113A, ZBTB33, MIR548M, SH3BGRL, ZCCHC12, LONRF3, SOWAHD, SLC25A5-AS1, RBMXL3, SNORA69, SLC25A5,
IL13RA1, PGRMC1, RPL39, LRRC3, LRRC3-DT, KRTAP10-1, KRTAP10-2, TSPEAR-AS2, KRTAP10-3, SUMO3, KRTAP10-6, CFAP410, KRTAP10-5, KRTAP10-4, SATL1, POF1B, ZNF711, LINC01547, KRTAP10-8, KRTAP12-2, KRTAP12-1, KRTAP10-11, KRTAP12-4, KRTAP10-9, KRTAP12-3,
KRTAP10-10, PKNOX1, NDUFV3, U2AF1, RTL9, CRIPTO3, GUCY2F, DCX, TMEM31, ARMCX6, ARMCX3, PDXDC1, BEX1, PCDH19, DRP2, P2RY10, MIR4328, LPAR4, ST6GAL1, POU3F4, ATP1B4, NDUFA1, LAMP2, BRWD3, UBE2G2,
UBE2A, STEEP1, MIR766, AIRE, PFKL, ICOSLG, PWP2, GATD3, LINC00163, PICSAR, NAP1L3, CBS, SNORD96B, FAM199X, ZCCHC18, LOC286437, SLC25A53, AMMECR1, MORF4L2, MORF4L2-AS1, TMSB15B, H2BW2, USP32P1, NXF5, ARL13A,
ACSL4, CUL4B, AKAP14, CT47A10, GLUD2, CT47A8, CT47A7, CT47A9, CT47A2, CT47A4, CT47A3, CT47A1, CT47A6, CT47B1, CT47A5, CT47A12, CT47A11, HMGN5, TFF1, RSPH1, SEPTIN6, KLHL13, NKRF, WDR44, LHFPL1,
LOC100129027, LOC284837, CSTB, RRP1, RRP1B, PDXK, TFF2, TMPRSS3, DNMT3L, ITGB2-AS1, ITGB2, SLX9, FAM133A, BACE2, SSR4P1, TFF3, PLP1, GPR174, ITM2A, CYLC1, C1GALT1C1, MCTS1, PABPC5, DOCK11, KIAA1210,
LOC643486, SPATC1L, FTCD, PCBP3, COL6A1, COL6A2, CRYAA, APOOL, KRTAP10-7, AGPAT3, POFUT2, LOC642852, COL18A1-AS2, RIPK4, LINC00111, MX2, LINC01278, HDX, MIR1468, AMER1, ASB12, MID2, CHRDL1, RAB9B, GLRA4,
NRK, SERPINA7, UMODL1-AS1, ZBTB21, ZNF295-AS1, SPIN4, KLHL4, NXF3, CNTNAP3B, KRTAP10-12, SLC25A43, MCM3AP-AS1, LSS, TRPM2, TRAPPC10, SIK1, LINC00479, MTMR8, ZC4H2, LAS1L, MIR3978, TEX13A, TMEM253, NRG1, SLC25A21,
MCM3AP, LINC00313, CDKN2A-AS1, PTTG1IP, SLC37A1, LINC00641, CHIA, LINC00112, MX1, HAUS4, MIR4707, RBM23, C14orf93, PRMT5, AJUBA, TBX22, ZC3H12B, OR5AU1, MIR491, SLC7A7, CHM, ZNF219, RNASE8, ARHGEF40, RNASE7,
SLC39A2, TPPP2, NDRG2, DIP2A-IT1, YBEY, OR4K14, MUC4, OR4K15, HACD4, FMN2, LINC00319, CEBPE, PSMB5, CDH24, PSMB11, METTL3, TOX4, RPGRIP1, RAB2B, SNORD8, MMP14, SUPT16H, SNORD9, MRPL52, SLC7A8,
OR10G3, SALL2, OXA1L, REM2, DAD1, TMEM164, HOMEZ, PPP1R3E, PABPN1, BCL2L2, BCL2L2-PABPN1, MIR208A, MYH7, MIR208B, SLC22A17, IL25, MYH6, EFS, CMTM5, NGDN, APEX1, PIP4P1, KLHL33, OSGEP, PNP,
RNASE10, OR4K17, OR11H4, OR4N5, RNASE12, SNORD126, CCNB1IP1, RPPH1, TTC5, OR11H6, OR11G2, TEP1, OR4K13, METTL17, RNASE1, RNASE6, EDDM3B, HTR2C, LRCH2, C21orf58, EDDM3A, PCNT, BCL7C, CTF1, FBXL19-AS1,
MIR762, IFNB1, MIR4519, FBXL19, HSD3B7, STX1B, ORAI3, SETD1A, STX4, RNASE2, ACIN1, COL18A1-AS1, ADARB1, IFNA21, ARHGEF9, OR6S1, PAK3, HNRNPC, RNASE9, IFNW1, RNASE11, CLUHP3, ADCK2, NDUFB2, NDUFB2-AS1,
ZNF668, ZNF646, PPP2R2C, MKRN1, S100B, SLC19A1, PRDM15, FAM3B, ABCG1, MGAT4C, LRP10, RNASE3, AP1G2, THTPA, ZFHX2, XRCC6P5, JPH4, DHRS2, MIR548AN, KDM7A-DT, UMODL1, AHSP, ZNF843, COX6A2, YBX3P1,
DENND2A, PRSS53, VKORC1, PYDC1, PARP2, C14orf119, ABHD4, OR10G2, KDM7A, CHD8, RNASE4, ANG, MRPS33, OR4E2, RNASE2CP, RNASE13, SLC37A3, ARMC5, ITGAD, SLC5A2, TGFB1I1, ITGAX, BCKDK, ST7-OT4, ST7-AS1,
PYCARD, TRIM72, WDR4, ST7-OT3, UBASH3A, WNT2, ASZ1, DHRS4L1, ZNF629, DHRS4-AS1, PRSS37, SSBP1, WEE2-AS1, DENND11, WEE2, SPATA31A6, ANKRD7, CLEC2L, KLRG2, FMC1, LOC100129148, FMC1-LUC7L2, LUC7L2, OR4L1, CAPZA2,
RUSF1, ITGAM, PRSS36, KAT8, PRSS8, FUS, RAB19, CTSG, GZMH, GZMB, MIR4468, IFT56, CMA1, ZC3HAV1L, TMEM213, CBLN3, ZC3HAV1, NRL, TRIM24, CPNE6, ST7-AS2, CTTNBP2, CFTR, FBRS, LOC730183,
SNORA30, SRCAP, LOC100862671, RIPK3, CDKN2A, TAS2R5, TAS2R3, TAS2R4, OR9A4, CLEC5A, AGK, PODXL, NFATC4, AKR1D1, RTL4, KRABD5, ZNF267, KIAA1549, KHNYN, SDR39U1, CARMIL3, SVOPL, OR6B1, ZNF764, DCTPP1,
ZNF771, RPS6KA6, RNF40, CFAP119, PHKG2, LTB4R, LTB4R2, CIDEB, ADCY4

Gene list: RERFLCSQ1
cell line derived from lung (Cancer Cell Line Encyclopedia)
